optic atrophy 1
Xenopus tropicalis, Alliance of Genome Resources disease annotations

An optic atrophy characterized by early childhood onset of visual impairment, temporal optic disc pallor, color vision deficits, and centrocecal scotoma of variable density that has material basis in heterozygous mutation in the OPA1 gene on chromosome 3q29.

Identifier: DOID:0111441
Synonyms: AUTOSOMAL DOMINANT OPTIC ATROPHY CLASSIC FORM; autosomal dominant optic atrophy Kjer type; dominant optic atrophies; Dominant Optic Atrophy; hereditary optic atrophy, autosomal dominant; hereditary optic atrophy, dominant
Parent terms: is a autosomal dominant disease; is a mitochondrial metabolism disease; is a Hereditary Optic Atrophies
Evidence codes: IEA electronic annotation

Associated genes (2):
- opa1 (optic atrophy 1 (autosomal dominant)): implicated via orthology, IEA based on OPA1 (Hsa); IEA based on MGM1 (Sce), OPA1 (Hsa), Opa1 (Dme), Opa1 (Mmu)
- wfs1 (Wolfram syndrome 1 (wolframin)): implicated via orthology, IEA based on WFS1 (Hsa)
